Disease: congenital myopathy 1B
Species: Drosophila melanogaster
Database: Alliance of Genome Resources disease annotations
Description: A congenital myopathy that is characterized by multiple areas of reduced mitochondrial oxidative activity running along a limited extent of the longitudinal axis of the muscle fiber, so-called 'minicores' and that has material basis in homozygous or compound heterozygous mutation in the RYR1 gene on chromosome 19q13. Multiminocore disease is broadly classified into four groups: classic form, moderate form with hand involvement, antenatal form with arthrogryposis multiplex congenita, and ophthalmoplegic form.
Identifier: DOID:0080991
Synonyms: autosomal recessive congenital myopathy 1B; CMYO1B; CMYP1B; CONGENITAL MULTICORE MYOPATHY WITH EXTERNAL OPHTHALMOPLEGIA; minicore disease; minicore myopathy
Parent terms: is a congenital myopathy; is a congenital structural myopathy; is a ophthalmoplegia
Evidence codes: IEA electronic annotation

Associated genes (1):
- RyR (Ryanodine receptor): implicated via orthology, IEA based on RYR1 (Hsa); IEA based on Ryr1 (Mmu)
